proton-transporting two-sector ATPase complex catalytic domain
Homo sapiens, miEAA, miRPathDB GO Cellular component mature

microRNAs (1):
hsa-miR-1-3p
